Organism: Drosophila melanogaster
Source: Gene Ontology annotations
Aspect: biological process
Evidence codes: IBA biological aspect of ancestor; IEA electronic annotation; IMP mutant phenotype; NAS non-traceable author statement; TAS traceable author statement

Genes annotated directly (33):
- aurB (aurora B): involved in, IMP PMID:11266459; NAS PMID:25798441
- ball (ballchen): involved in, IMP PMID:16301329
- bel (belle): involved in, IMP PMID:21730191
- borr (borealin-related): involved in, IMP PMID:16224046; NAS PMID:25798441
- btv (beethoven): involved in, IEA
- Cap-D2 (CAP-D2 condensin subunit): involved in, IMP PMID:15923665
- Cap-G (Chromosome associated protein G): involved in, IMP PMID:15514062; IMP PMID:15592865
- chb (chromosome bows): involved in, IMP PMID:10899121
- CycA (Cyclin A): involved in, IMP PMID:11369230
- Det (Deterin): involved in, NAS PMID:25798441
- Dhc98D (Dynein heavy chain at 89D): involved in, IEA
- Fign (Fidgetin): involved in, IMP PMID:17452528; IEA
- gammaTub23C (gamma-Tubulin at 23C): involved in, IBA
- gammaTub37C (gamma-Tubulin at 37C): involved in, IBA
- glu (gluon): involved in, IMP PMID:11267866
- Hmr (Hybrid male rescue): involved in, IMP PMID:24239514
- Incenp (Inner centromere protein): involved in, NAS PMID:25798441
- Kat60 (Katanin 60): involved in, IMP PMID:17452528
- kl-2 (male fertility factor kl2): involved in, IEA
- Lhr (Lethal hybrid rescue): involved in, IMP PMID:24239514
- luna (luna): involved in, IMP PMID:24915236
- mst (misato): involved in, IMP PMID:9144213
- neb (nebbish): involved in, IMP PMID:9396743
- ph-p (polyhomeotic proximal): involved in, IMP PMID:11172718
- pim (pimples): involved in, IMP PMID:10970883
- RecQ5 (RecQ5 helicase): involved in, IMP PMID:21570978
- rod (rough deal): involved in, IMP PMID:11590237; IBA
- Rpn10 (Regulatory particle non-ATPase 10): involved in, IMP PMID:12584246
- spas (spastin): involved in, IMP PMID:17452528; IEA
- Sse (Separase): involved in, IMP PMID:11581162; TAS PMID:14616073
- thr (three rows): involved in, TAS PMID:10970883; TAS PMID:14616073
- Top2 (Topoisomerase 2): involved in, IMP PMID:15923665; IEA
- Zw10 (Zeste-white 10): involved in, IMP PMID:11590237; IBA

Complexes and other annotated entities (1):
- Chromosomal passenger complex, mitotic variant: involved in, NAS PMID:25798441

Further genes annotated to more specific terms (65):
Aladin, aub, aust, barr, Cap-D3, Cap-H2, Cenp-C, CG13137, CG42399, cid, cmet, corto, CycB, DCTN1-p150, DCTN2-p50, dgt2, dgt3, dgt4, dgt5, dgt6, Eb1, feo, His3.3A, His3.3B, Invadolysin,
Klp61F, Klp67A, Kmn1, Mad1, mgr, Mgtor, Mink, Mis12, msd1, msd5, msps, Mzt1, ncd, Ndc80, Nnf1a, Nnf1b, nudE, Nuf2, Orc2, Orc5, pav, polo, pont, Pp1-87B, prod,
RacGAP84C, Rok, sau, Slbp, sls, SMC2, sofe, Spc25, spn-E, Su(var)2-HP2, tum, vas, Vhl, wac, Yeti

GO term: mitotic sister chromatid segregation
The cell cycle process in which replicated homologous chromosomes are organized and then physically separated and apportioned to two sets during the mitotic cell cycle. Each replicated chromosome, composed of two sister chromatids, aligns at the cell equator, paired with its homologous partner. One homolog of each morphologic type goes into each of the resulting chromosome sets.
Identifier: GO:0000070
Synonyms: mitotic chromosome segregation
Parent terms: is a sister chromatid segregation; is a mitotic cell cycle process; part of mitotic nuclear division
Child terms with annotated genes: mitotic spindle elongation (17); mitotic chromosome condensation (22); mitotic chromosome movement towards spindle pole (5); mitotic metaphase chromosome alignment (21); mitotic sister chromatid separation (5); mitotic spindle assembly (30)
